# Keratinocyte, Epithelium

Organism: Homo sapiens
Source: CellMarker 2.0
Tissue: Epithelium
Condition: normal

Marker genes (1):
- CD34 (CD34 molecule): experiment (PMID 12648211)

Cell Ontology: CL:0000312
Papers: Enrichment for living murine keratinocytes from the hair follicle bulge with the cell surface marker CD34. The Journal of investigative dermatology 2003 (PMID 12648211)
